Organism: Saccharomyces cerevisiae S288C
Source: Gene Ontology annotations
Aspect: biological process
Evidence codes: IBA biological aspect of ancestor; IDA direct assay; IEA electronic annotation; IMP mutant phenotype; NAS non-traceable author statement

Genes annotated directly (13):
- KAR2 (Hsp70 family ATPase KAR2): involved in, IMP PMID:7568189; IEA
- SBH1 (Arf family guanine nucleotide exchange factor SBH1): involved in, IMP PMID:19857245; NAS PMID:20826819; IBA
- SBH2 (Arf family guanine nucleotide exchange factor SBH2): involved in, IBA
- SEC61 (translocon subunit SEC61): involved in, IDA PMID:11076036; NAS PMID:20826819; IBA
- SIL1 (Sil1p): involved in, IMP PMID:10958688
- SRP14 (RNA-binding signal recognition particle subunit SRP14): involved in, IDA PMID:10921896; IBA
- SRP54 (RNA-binding signal recognition particle subunit SRP54): involved in, IBA
- SSA1 (Hsp70 family ATPase SSA1): involved in, IDA PMID:8754838; IEA
- SSA2 (Hsp70 family chaperone SSA2): involved in, IMP PMID:8754838; IEA
- SSA3 (Hsp70 family ATPase SSA3): involved in, IMP PMID:8754838; IEA
- SSA4 (Hsp70 family chaperone SSA4): involved in, IMP PMID:8754838; IEA
- SSH1 (Ssh1p): involved in, IBA
- SSS1 (translocon subunit SSS1): involved in, IMP PMID:12860997; NAS PMID:20826819

Complexes and other annotated entities (1):
- SEC61 protein-conducting channel complex: involved in, NAS PMID:20826819

GO term: SRP-dependent cotranslational protein targeting to membrane, translocation
The process during cotranslational membrane targeting wherein proteins move across a membrane. SRP and its receptor initiate the transfer of the nascent chain across the endoplasmic reticulum (ER) membrane; they then dissociate from the chain, which is transferred to a set of transmembrane proteins, collectively called the translocon. Once the nascent chain translocon complex is assembled, the elongating chain passes directly from the large ribosomal subunit into the centers of the translocon, a protein-lined channel within the membrane. The growing chain is never exposed to the cytosol and does not fold until it reaches the ER lumen.
Identifier: GO:0006616
Synonyms: SRP-dependent cotranslational membrane targeting, translocation; SRP-dependent cotranslational protein-membrane targeting, translocation; translocation during SRP-dependent cotranslational protein targeting to membrane
Parent terms: is a intracellular protein transmembrane transport; part of SRP-dependent cotranslational protein targeting to membrane
